Transcription factor: TCF20 (transcription factor 20)
Species: Homo sapiens
Database: ChEA3 tissue library, cervix
Content: genes co-expressed with the factor in samples of this tissue

Co-expressed genes (300):
RPS3P2, RP11-457I16.4, RP4-814D15.1, RP11-328C8.2, UBE2CP1, HDAC1P2, CTD-2339M3.1, RP11-8L18.2, CBX3P5, RP11-95I19.2, AC023271.1, POTED, DPRXP3, MED1, OCLM, SEPTIN7P1, RP11-624D20.1, MORF4L1P1, RP3-406A7.5, RP11-325E14.5, RPS2P41, ATP1B1P1, TPM3P1, RP11-504G3.4, COQ10BP2,
RAC1P7, BX072566.1, ALG3P1, SNRPGP3, EIF4BP5, PHF5AP1, RP11-95J11.1, BANF1P1, AIG1P1, RP11-241J12.1, PRPS1P2, RPL12P44, RP11-382D8.3, RP11-478C1.8, FCF1P7, RP3-407E4.3, SH3GL1P1, PLET1, RLIMP2, KIF25, KRT8P4, C1orf146, NUTM2HP, RP3-348I23.3, RP11-57B24.2,
RP11-764I5.1, SNX18P7, ATP5MFP6, ZSCAN5DP, PIP5K1A, COX6CP10, OR5BH1P, PHB1P2, COX7A2P1, AC013410.1, MINDY4, GTF3AP1, BNIP3P42, AC005351.1, RP11-927P21.6, AADACL3, RP11-831F12.3, RP11-667M19.5, MFSD1P1, FABP5P15, MIPEPP1, MYL6P2, MTND4LP9, RP11-81B10.2, RP5-1073F15.1,
RP11-460B17.1, MYBPH, CYCSP11, RP4-612C19.2, RP11-692E14.1, RP11-109M19.4, H3P26, RP4-581O6.1, GABRB2, CTB-2L9.1, EIF4HP1, AC016909.2, AC013286.1, CTD-2017C7.3, ANP32CP, DUX4, SPDYE21, AC131056.6, DYRK1A, LDHAL6FP, AC007312.3, RP11-572M11.2, GTF2IP9, GGT8P, RP11-356O22.4,
RP11-512F24.1, RP11-731C17.1, COX6B1P5, NANOGP5, RPEL1, RP11-101O6.2, AC013410.2, RP11-556O9.3, RP11-662B19.1, CTD-2146O16.1, DDI2, RP11-302M6.4, RAP1AP, IGKV1OR2-108, RP11-46A10.6, AC010132.11, H2AZP4, COX5BP2, RP11-268I9.1, ATP5MC1P6, AC083862.6, MYOCD, MROH5, HSFX2, FOSL1P1,
ATP6V0CP2, CTC-830E23.1, SHMT1P1, NBPF2P, RP11-553D4.2, RP4-592A1.2, TEX38, MTATP6P24, MTCO3P2, CTC-493P15.2, MRPL35P1, RP11-629O1.3, WFDC12, RP11-927P21.12, CTD-2228K2.2, AC114812.9, POGZ, BTF3L4P1, COX7CP1, WNK1, TBCAP2, CHCHD4P3, SERBP1P4, YPEL5P2, TRAJ30,
HIGD1AP16, RP11-9M16.3, ANGPTL8, RP3-466I7.1, RP11-167P22.4, GATA1, RP11-692M12.5, RANP9, H1-1, MAP2K4P1, AC006987.4, AC007256.5, RCVRN, NOP9, RPS15AP10, RP4-758J24.4, RP11-174O3.3, KCNIP3, VDAC1P11, ST8SIA3, RP11-240B13.2, RP11-1060J15.3, OR7E117P, MTND1P3, LRRC38,
NUTM1, RP13-685P2.7, AC079741.2, RP11-411G7.2, NRBF2P5, MARK3P3, AC002400.1, RP13-225O21.5, CCT7P1, RPL26P9, DADB-127H9.10, AC005033.6, RP11-63A23.2, RP11-214K3.5, SYCP2L, ZNF29P, CHIAP2, HNRNPH1P1, TMEM72, AURKC, MARK2P9, RP11-325E5.4, RPS20P33, RPL12P20, PPIAP30,
RP11-410C4.2, RP11-641C17.1, CTD-2012J19.1, RP11-82K18.2, TNKS2, RP11-255A11.4, OR6W1P, SPDYE8, SELENOV, PHB1P21, RPL36AP48, RP4-800G7.3, AVPR2, RP11-393I2.2, RP11-718B12.5, PIGCP1, RP11-309L24.6, PBX2, COLEC10, TNMD, DMRTC1, COX6CP13, PIK3C2B, PDE1C, DMRTC1B,
RP3-425C14.6, AMMECR1LP1, TTC23L, RP11-206F17.2, RP11-62J1.3, RP11-589M4.4, CYP4A22, RP3-497J21.1, AL121578.7, RP11-248E9.4, TMPRSS6, RP11-548K12.12, NDUFB9P1, PHB1P15, AC010878.3, TNPO3, RP11-12J10.3, CCNT1, SORCS1, RBMS1P1, CHODL, UBE2E1, RP11-797H7.1, FBXW4P1, ARL5AP2,
MS4A5, ANO7, PTPRT, OR52J1P, OR7E155P, ARHGAP35, RP11-11N6.1, U51561.1, FHIP1A, HOXB9, CAV3, RP11-95P9.1, UBQLN1, LA16C-431H6.6, RHBDL3, SLC13A4, RP11-330C7.3, DAMA-236L13.20, GCNT1P3, GABRQ, AP000351.4, HIPK2, RP11-767N6.2, RP4-809F4.1, KRT17P7,
RACGAP1, NLRP6, SOCS5P4, RGP1, PAICSP1, HSPE1P2, RP11-12A20.11, OR2W6P, DNAI2, RP11-726G23.12, RP11-359B20.1, RP11-144H23.2, ADGRG4, INSRR, TBX20, DRP2, RP11-188C12.2, PRSS48, RBMX2P3, ZCCHC2, PRDX3P2, WDR82P1, RPS14P4, ZNF236, ORC2
